Organism: Mus musculus
Source: miEAA, miRTarBase mature

microRNAs (2):
- mmu-let-7b-5p
- mmu-miR-181a-5p

microRNA set: Sowaha
